positive regulation of triglyceride storage
Bos taurus, Gene Ontology annotations

Any process that increases the rate, frequency or extent of sequestering of triglyceride. Triglyceride sequestration is the process of binding or confining any triester of glycerol such that it is separated from other components of a biological system.

Identifier: GO:0010890
Synonyms: positive regulation of sequestering of triacylglycerol; positive regulation of sequestering of triglyceride; positive regulation of triglyceride sequestration
Parent terms: is a positive regulation of lipid storage; is a regulation of triglyceride storage
Regulates: positively regulates triglyceride storage
Aspect: biological process
Evidence codes: IBA biological aspect of ancestor; IEA electronic annotation; ISS sequence or structural similarity

Genes annotated directly (2):
- PLIN2 (perilipin 2): involved in, IBA
- PLIN5 (perilipin 5): involved in, ISS; IBA; IEA
